Organism: Homo sapiens
Source: Harmonizome dataset DepMap CRISPR Gene Dependency
Set type: cell line
Association: gene-cell line associations by sensitivity of cell line to gene knockdown
Measurement: relative cell proliferation

Genes (345):
TIMM10B, UBE2J1, DNAJC24, TAF9, ROCK2, FGFR2, LCE3E, SLC12A7, FETUB, AP1M2, ESRP1, CTNNBIP1, PTPN2, DMXL1, CD46, ID2, DCLRE1C, DNAJC3, EDRF1, LHB, RHOXF2B, KRTAP9-9, GORASP2, LENEP, OR10G9,
TRMT10A, IVNS1ABP, CNOT4, RNF207, SLF1, SLC5A3, SHB, VAC14, DUSP4, USP24, ECT2L, HBD, RFFL, OR9K2, ATP6V0A1, TUT7, GSTM2, NOMO1, TPK1, STEAP3, RASA1, PSG6, KANK3, OR2Y1, CREBZF,
OAZ3, SP7, SEL1L, ATP5MJ, PCYOX1, ITPKB, ZNF230, DNER, OR10K2, ANAPC16, RPL3L, SLC25A19, NEXMIF, LANCL3, LMX1A, OR13C5, PRRX2, BAX, UFSP2, SET, KRTAP4-5, POTEF, RNF103, LIPT1, ZNF506,
PLEK2, OR13C2, OR5AS1, TCF7L2, IPO5, CFC1, MKI67, KRT83, EFHB, KRTAP5-10, ATP6V0E1, CASK, KDM5C, MRRF, IFTAP, LRRC26, UGDH, MED16, UGT2B7, MYADML2, MED13, WDR20, TTC7A, OR5C1, MUS81,
KISS1, ATP2B1, OR52E2, CALCOCO1, OR10P1, CTNNB1, OR10Z1, ARPP19, SMIM8, ZBTB7B, CD300E, ACVR2B, OR13D1, DPH5, ATAD5, CRAMP1, CIB4, SUPT20H, CCR1, PPCDC, STIP1, IFITM2, OR8H2, YIPF5, STK40,
B3GAT3, CCL18, APC, MPI, NOS1AP, KRTAP9-8, MAP2K3, EZH2, MCUR1, DCPS, NBPF3, SHLD1, BOLA3, LCE4A, LTB, HNF4A, GUCA2A, OR6P1, MEST, KRTAP19-3, RAB11FIP3, ALKBH1, CCL17, ARMCX6, SOX9,
PSG8, LGALS9, GYG1, DRC7, ZNF468, PPCS, DET1, ZMYND15, IGSF9, PLXNB2, H4C9, TRIT1, RAB40C, H2BC17, SPANXN2, HMGN4, OR10A2, H2AC1, OR51Q1, ZNF865, COP1, CAB39, KRTAP1-4, DPH6, ABI3BP,
H1-5, FBXW10, TFB1M, CMTR2, MYL11, CCNT1, SLC25A25, CSRNP3, TMEM221, HMGXB3, PRB2, AP1G1, MED23, FERMT1, CSNK1D, CNKSR2, PRDM16, SFRP4, UBE2G2, CDK13, ZNF418, GJD3, SPANXN3, CTXN3, PSG1,
LILRA5, SUPT7L, ZNF341, GTF2I, LCE1B, COL6A6, PTCRA, ZBTB7A, PRR16, CEL, ZNF513, ACP3, RBM26, FH, ETFB, OR8H3, OR4A5, PRRC2B, FAM170A, MICB, CRTAM, ANP32B, ACAD10, OR5K4, DPH2,
PGPEP1, NEXN, SCAF4, IBA57, NDUFA9, SPATA31A3, MTIF3, OR10G2, PLA2G4A, PET100, NANOGNB, SUPT3H, IER3IP1, SLFN14, OR5T3, DERL2, OR10A4, HPN, PDE6G, AGAP9, GNPNAT1, PTN, ATF7, DPH1, NCR1,
LARP1, CCDC32, SDHA, H4C4, MTERF1, TRIM28, CARNMT1, PMM2, H3C11, POU3F1, CBX4, TSPOAP1, RSPH14, KRT36, KRTAP10-2, NMNAT1, PLEK, DAZAP1, LGALS9B, LDHA, DOLK, ESYT2, KRT1, EED, GCSH,
RING1, OLA1, RAD54L2, C3orf62, ZNF511, TSLIG2, CPA4, GATC, TSC1, LIPT2, SLC25A51, ATG16L2, TRIB1, HAGHL, HNF1B, ZFPM1, LPA, OR2A14, KRTAP5-1, KRTAP17-1, AHR, LGALS7B, MYL6B, ZNF124, SLC17A3,
PRAMEF11, OGFOD3, ATAD1, SH2D5, C14orf180, SCAF8, GATA4, ZDHHC5, ISLR2, UBE2E3, OR4C12, CMYA5, MSH3, BRAP, ODR4, CIMIP7, RSPH6A, DHX35, MARK2, UXS1, SCN8A, WDR4, ENO3, AGBL4, PNPLA6,
VAMP2, TPRX1, GFM2, KRT6B, USHBP1, S1PR5, TADA1, SOX2, MTHFD1, STXBP3, CSDC2, ZWILCH, MRPL11, LRRC71, FKBPL, MTG1, TUB, OR5L2, UFC1, DDX4

Gene set: KATOIII
Link: https://depmap.org/portal/cell_line/ACH-000793
